Organism: Danio rerio
Source: Gene Ontology annotations
Aspect: biological process
Evidence codes: IBA biological aspect of ancestor

Genes annotated directly: involved in, IBA (4):
aldocb, pfklb, aldob, aldoca

GO term: fructose 1,6-bisphosphate metabolic process
The chemical reactions and pathways involving fructose 1,6-bisphosphate, also known as FBP. The D enantiomer is a metabolic intermediate in glycolysis and gluconeogenesis.
Identifier: GO:0030388
Synonyms: fructose 1,6-bisphosphate metabolism
Parent terms: is a organophosphate metabolic process; is a carbohydrate derivative metabolic process
